Transcription factor: DUX4 (double homeobox 4)
Species: Homo sapiens
Database: ChEA3 tissue library, other lower GI
Content: genes co-expressed with the factor in samples of this tissue

Co-expressed genes (300):
AC008746.5, CALM2P2, PATE2, ANGPTL5, RIMOC1, AC069282.6, RP11-603J24.9, VN1R83P, SLC25A36P1, RP11-326C3.16, PAIP1P1, PRPS1P2, ZNF449, SPATA9, RAB5A, FCF1P2, LYSMD3, SETP20, PRRG1, RP11-110I1.5, OSTCP1, ZBTB6, RP4-800G7.3, TRAM1, RP11-463D19.2,
RP3-468K18.6, MMGT1, IGIP, IKZF5, C10orf88, OCLM, RP11-114F3.5, RP13-210D15.8, PAQR3, RAD23B, CTC-493P15.2, ELOCP19, IMPG1, BMS1P16, VN1R81P, OPN1SW, CLIC4, SEC63, RP11-258C19.4, RP11-397J20.1, SPMIP3, ATP6AP2, GOLT1B, RP11-365F18.6, SNRPGP15,
BBS10, LRRC39, SAR1A, KIFBP, RP11-585F1.6, TMEM263, UBE2E1, UBE2D3P3, RP11-255H23.5, AC011290.5, CATSPERE, RP11-488L18.4, NDFIP1, MATN3, ZMPSTE24, AC079753.4, RP11-1365D11.1, SPATA31H1, KLRF2, RP11-295H24.3, LIG4, LYARP1, MBLAC2, SNRPGP14, CAPZA1,
CTD-2062F14.2, MOSPD2, MINAR1, PPP1R3D, CTAGE7P, PPP6C, NXT2, RP11-242D8.2, PRKAA1, UBE2D1, PTGES3P1, PGRMC2, RP11-598P20.3, VPS26A, ACTR2, TMED2, C6orf120, CTD-2623N2.3, PCNP, USP9YP21, ITM2B, NAA50, CDC50A, UBE2K, ZHX1,
CLDND1, TSLIG3A, ZXDB, VAMP4, TRMT1L, RPL31P52, UFM1, DORIP1, RP11-30L15.4, GNAQ, ARL13A, ELOVL5, ZBTB21, PPTC7, FERP1, AC087350.1, UBLCP1, NMD3P1, AP000295.9, MOB1B, RAB12, C21orf140, RP11-814E24.3, RWDD4, TMX3,
MAGOH2P, RP11-350E12.4, PIGK, SSR1, CAPN14, CDC42, RP11-632C17__A.1, RRM2B, AC015922.7, RP11-155G14.5, CBX3P2, DCD, TRAK2, RP11-526D8.11, PEX12, STAM2, FOXD4L5, SC5D, SLC66A3, ZNF816-ZNF321P, SGPP1, PPP2R5E, CTD-2331H12.5, RP11-638I2.10, TBC1D15,
PHEX, RP11-517P14.7, FAM8A1, TRAPPC6B, GMFB, ARF6, DSTNP1, TAF13, GNAI1, AL022067.1, FAM199X, RP11-686D22.3, UBL5P4, SLC36A4, OR10AE1P, C2orf66, RP5-828K20.1, NOXRED1, RRM2P3, PEX3, UHMK1, ZBTB33, RP11-536L3.4, ZNF670, RP11-573M3.3,
AC005517.3, RP11-349G13.3, SYPL1, COPS2, SLAIN2, C5orf22, YWHAZP4, TRIM60P18, SCOCP1, ADSS2, JRKL, RP11-410L14.1, BPNT2, PURB, TRMT13, RP11-835E18.4, RRH, MTND4P23, PIK3R1, PABIR1, MBTPS2, RAB18, PP2D1, PDC, RFXAP,
CCNJ, ZBTB26, LEPR, GTF2IP9, EIF4EP1, YIPF6, NAP1L5, SLC68A2P, ATP6V1G1P7, CTA-246H3.11, RP11-411B10.8, JPH1, SUMO2P19, RNF146, ARL8B, MOSPD1, TMED5, RAB11FIP2, CCNYL2, SYT14, RANBP6, RP1-39G22.4, CHIC1, ERGIC2, FASTKD3,
POLR2M, SPCS3, INSL4, ZNF25, TUBE1, ATAD1, SERINC3, SNTB2, EMC2, VAMP7, ERVFRD-3, ZNF878, MIS12, TRUB1, RBM18, GLCCI1, MORF4L2, SELENOF, RP1-7G5.5, DDX6, MTND5P28, ZNF354A, DCAF17, RP11-562I5.2, TIPRL,
PTPN11, RBM45, GPR174, PRDM10, MYSM1, LIPI, LMAN1, SOCS4, SMIM17, ADO, XBP1P1, GTF2A1, PAX6, DIPK1A, MSTN, AC073063.10, RP11-730B22.1, TMEM267, ARL1, C5orf15, PSMD5, ANKRD13C, AC005336.4, RPL12P47, SCOC,
AC069257.6, TAB3, RANBP3L, AZI2, MANEA, CLDN12, FKTN, IPO7, BMS1P10, MTATP6P26, SNX16, PITPNB, YWHAG, UBE2D3, RNFT1, MICU2, ORMDL1, RP11-728K20.1, TLCD4-RWDD3, GOLGA8J, RP4-635E18.9, MINPP1, DIMT1, RP3-382I10.7, POLR2KP1
